Organism: Homo sapiens
Source: Harmonizome dataset GeneRIF Biological Term Annotations
Set type: biological term
Association: gene-biological term associations from literature-supported statements describing functions of genes
Measurement: association by literature curation

Genes (22):
SOX2 CD44 CLEC2A CLU CLEC1B PROM1 POU5F1 VEGFC LGALS8 JUN NANOG HSPA9 NT5E TP63 CDH1 GAS5 PDPN NFKB1 ABCG2 LYVE1 FLI1 VEGFA

Gene set: podoplanin
